Organism: Mus musculus
Source: Alliance of Genome Resources disease annotations
Evidence codes: IEA electronic annotation

Associated genes (1):
- Fbp1 (fructose bisphosphatase 1): implicated via orthology, IEA based on FBP1 (Hsa)

Disease: fructose-1,6-bisphosphatase deficiency
A carbohydrate metabolic disorder that has material basis in a deficiency of fructose-1,6-bisphosphatase resulting in hypoglycemia and metabolic acidosis on fasting due to insufficient fructose bisphosphatase for gluconeogenesis.
Identifier: DOID:5204
Synonyms: autosomal recessive fructose 1,6-diphosphatase deficiency; Baker-Winegrad disease; FBP1D; fructose-1,6-bisphosphatase deficiencies; fructose-1,6-diphosphatase deficiencies; fructose-1,6-diphosphatase deficiency
Parent terms: is a carbohydrate metabolic disorder; is a Fructose Metabolism, Inborn Errors
